Gene class: Brain expression cluster 19: Astrocytes - Mixed function
Species: Homo sapiens
Database: Human Protein Atlas

Genes (451):
ABHD17A ACAA1 ACACB ACADS ACBD5 ACOT13 ACOX1 ACSBG1 ADAM15 ADCYAP1R1 ADGRG1 ADM AGPAT3 AKT1S1 ALAD ALDH2 ANGPTL4 APC2 APH1A APLN APOE AQP5 AQP6 ARHGAP31 ARHGEF6
ARL6IP4 ARSF ASAP3 ASB1 ASIC4 ATOSB ATP1A2 ATP1B2 ATXN1L AUTS2 AXL BAALC BARD1 BCL2 BCL2L2 BDH2 BHLHE23 C1GALT1C1L C1QL1 C2CD2 C3orf70 CACNA1S CAPN2 CASTOR1 CBL
CBY1 CCDC97 CD300LG CD81 CD82 CDK2AP1 CDK2AP2 CERS1 CHDH CHST12 CHST6 CIPC CLEC3A CLEC3B COQ10A CRADD CREB3 CRH CRKL CRTAP CSRP1 CTDNEP1 CTDSP1 CXCL5 DBX2
DDIT4L DDR1 DENND2B DENND5A DESI1 DFFA DIPK1C DMBX1 DMPK DNAJC15 DNPEP DOLK EAF2 ECE1 EDN3 EDNRB EFCAB14 EGFR EGLN3 EHD2 EHMT2 EI24 EIF4G1 ELP5 EMP2
ENAH ENDOU ENHO ENSG00000257767 ENSG00000260643 ENSG00000271810 ENSG00000286143 ENSG00000289791 ENSG00000291314 ETHE1 EYA2 FAAP20 FAM168A FAM199X FAM240C FBXO2 FBXO30 FBXW4 FGF11 FGFBP3 FGFR3 FGFRL1 FKBP5 FOXB1 FOXD3
FUBP3 FYCO1 FZD10 GAGE12B GAREM2 GCGR GCSH GDF1 GGACT GLI1 GLUD1 GLUL GMNN GNA12 GPKOW GPR137B GPR37L1 GPR75 GRIFIN GUCD1 HADHA HADHB HECA HEPH HEPN1
HIC1 HIF3A HINT2 HIP1R HMGN5 HMX1 HPR HPSE2 HSF1 HSPB6 HTRA1 IGDCC4 IGIP IL20RA INHBB INPPL1 IRAG1 ITPK1 ITPKB ITPRID1 ITPRID2 JAM2 KANK2 KAT2B KCNE5
KCNJ10 KCNJ14 KCNJ16 KCNN3 KCTD18 KLHL5 LAMA1 LAMA4 LAMTOR1 LAP3 LARS2 LDHB LFNG LGR6 LHFPL1 LHFPL6 LIFR LPIN1 LRIG1 LRP4 LRRC14B LRRC8A LYPD6 MACF1 MAP4
MAPK4 MARCHF2 MB MCC MCRIP1 MDFI MED29 MEGF6 MEGF9 MEMO1 MEOX2 MFN2 MLNR MLYCD MMD2 MNX1 MOCS1 MON1B MOSPD3 MRAS MSRB1 MT1A MT1E MT1F MT1G
MT1M MT1X MT2A MTMR3 MYBPC1 MYH15 MYOM1 NACC2 NDRG2 NES NEU4 NOP9 NOTCH1 NPSR1 NR1H3 NR2F2 NRP2 NTSR2 NUDT16 OR9A4 P2RY2 PAICS PAK4 PARP3 PC
PCDHGB6 PCDHGC3 PCTP PDCD1 PDE9A PEBP4 PELP1 PEX10 PEX5 PGAM2 PGD PHETA1 PHF10 PHKA1 PINK1 PIPOX PIRT PITPNC1 PITX2 PLEKHB1 PLEKHF1 PLEKHG6 PLEKHO2 PLIN4 PLOD1
PLXNB1 PMEPA1 PML PMP2 PMVK PNMT PODN POFUT4 POLD2 POLM POU3F2 POU4F1 PPP1R13L PPP1R3C PPP1R3D PPP2R5A PREX2 PRL PRRX1 PRSS27 PRTG PSD2 PTTG1IP PURA PWWP3A
PXN PYCR1 PYGM RAB1B RAB31 RAB41 RAB5C RABEPK RASL12 RASSF4 RBPMS RCBTB1 RFXANK RGMA RHBDF1 RHOB RHOQ RIDA RNF216 ROM1 RPE65 RPS19BP1 RSRC1 RUBCN RXRA
S100A1 S100A13 S1PR1 SALL2 SAMD1 SAMD4B SAP30L SASH1 SCAMP4 SCD5 SDC3 SDC4 SDR39U1 SDS SEC14L2 SEMA4B SERPINE2 SH3BP2 SHARPIN SHC1 SHISA3 SHISA4 SHISA6 SKIC2 SLC22A6
SLC24A5 SLC25A10 SLC25A20 SLC25A33 SLC27A5 SLC29A4 SLC35F6 SLC35H1 SLC38A3 SLC3A2 SLC6A11 SLC7A5 SLITRK2 SMOX SNTA1 SNX18 SNX7 SOX13 SOX14 SOX2 SPEGNB SPON1 SPTBN1 SRGAP1 SRXN1
ST8SIA6 SUSD2 SYCE3 SYNM SZRD1 TADA3 TAF13 TAF1C TBC1D20 TBC1D9B TBX3 TCAP TCF7L1 TCTA TFAP2D THSD7A TICAM2 TK2 TKT TLCD5 TMBIM1 TMEM101 TMEM184B TMEM222 TMEM229A
TMEM238L TMIGD2 TMPRSS3 TMUB1 TNC TNFAIP6 TOR1AIP2 TPRA1 TRIL TRIM47 TRIM8 TRPC3 TRPT1 TSC22D4 TSPAN12 TSR2 TSR3 TST TTPA TTYH1 TXN2 TYK2 UBAC1 UBTD1 UCK1
USF2 VAMP4 VCAM1 VEGFB VEGFC VOPP1 VSIG10 WASF2 WBP1 WDR45 WFS1 WNT5B YIPF6 ZBED1 ZDHHC3 ZFHX4 ZFYVE1 ZMIZ1 ZNF32 ZNF385A ZNF462 ZNF618 ZNF641 ZNF728 ZNF768
ZNF853
